CLOCK (clock circadian regulator)
Homo sapiens, ChEA3 tissue library, ovary

Content: genes co-expressed with the factor in samples of this tissue

Co-expressed genes (300):
ARHGAP5, BIRC6, BLTP1, SETX, TRIP12, MACF1, GOLGB1, FRYL, USP34, EFCAB14, CNOT6L, VPS13C, ZC3H11A, AHNAK, KIAA0232, ZNF292, MED13, HIPK3, CRYBG3, WDFY3, IQGAP1, DOP1A, RALGAPA1, DDX6, PIK3CA,
NSD1, ARHGEF12, ASH1L, OSBPL8, REST, HIVEP1, SYNE2, HECTD1, STRN, VPS13D, EXOC1, DMXL1, EEA1, RBM12B, ZNF33A, FHIP2A, AKAP11, NF1, PHIP, PDS5A, UBR2, CREB1, AP000769.1, RALGAPB, CENPC,
ZNF148, ELK4, ATG2B, ZBTB41, DOCK9, ARFGEF1, SP3, HELZ, VCPIP1, AFTPH, ARFGEF2, HAPSTR1, TTC3, RBAK, ATM, LRBA, RICTOR, GTF2I, QSER1, MYO9A, ZMYM2, ASXL2, MAP3K2, ATP11B, FGD4,
ZNF451, DENND1B, RIF1, HSPE1P11, PTBP3, DNAJC13, KIDINS220, ATRN, PATJ, KMT2C, MOB1B, MON2, ARAP2, BICRAL, MAN1A2, ZMYM4, CAPN7, WAPL, RP11-301M17.2, TRIP11, RAB22A, HEATR5A, ZBED6, SOS2, PARP8,
SF3B1, PPM1A, PSME4, ICE1, LMBRD2, TAF1, DDX17, SMC5, ZNF644, ZFP62, FBXL4, NPAT, PHF20L1, THADA, PCF11, ATP8A1, HCFC2, BMPR2, TBL1XR1, VPS13A, USP9X, FRS2, RLIM, PHC3, PBRM1,
STAG1, SGMS2, EDEM3, AKAP9, ZFP3, ZNF727, AFF4, NCOA1, CTNND1, ZFYVE9, ITSN2, RP4-744I24.4, CEP295, SMCHD1, SLAIN2, KIF13A, CUL5, SNX13, PIK3R4, UBR5, AGFG1, SKIC3, RLF, AC003989.3, KCTD12,
ARID2, CAND1, TAOK1, RNF103, CANX, CEP192, ERBIN, ZNF117, RP11-255H23.5, ZNF107, IL13RA1, PIK3C2A, RP11-311B14.1, ELF2, CNOT1, MKLN1, PTAR1, SCAF8, HERC1, RP11-160A9.3, RBM27, ROCK2, ATP2B1, MSL2, ZBTB44,
TRAPPC11, DICER1, LPP, UHMK1, TRAPPC8, ZBTB10, SMG1, OXR1, ZFX, NIPBL, GTF2IP4, MGA, RPS27P16, ZNF808, UTRN, LMAN1, SCYL2, CAPRIN1, SAP30L, RAB3GAP2, MOB1A, BLTP3A, DPP8, TASOR2, PIKFYVE,
ZNF800, MIB1, OTUD4, ATP5MKP1, PJA2, BLTP3B, CDC42BPA, REV1, UBR1, HECTD2, LIFR, ZYG11B, ZNF322, HOOK1, DYRK2, HSPE1P13, ZNF518A, CLTC, UFL1, SOS1, CEP135, MIA3, AASDH, GDAP2, RP11-330C7.3,
XRN1, XPO4, DGKH, SLMAP, LTN1, CD2AP, ALMS1, EPC1, CHD6, PLCG2, INO80D, BRWD1, MTDH, ZNF84, RP11-420A21.1, ZHX1, KAT2B, VPS13B, RP11-277I20.2, MORC3, MTX3, SECISBP2L, MED23, DNAJB14, NR3C1,
MTND5P26, NR2C2, AQR, LATS1, MUC16, BNIP3P40, MAP9, RP11-629O1.3, PLXDC2, MTND2P2, APPL1, C1QTNF3-AMACR, SPIN1, CCNI, COG3, FAM20B, SORT1, TNKS, EFR3A, NR1D2, RASA2, MYCBP2, FNBP1L, PCM1, POLR2B,
CBX5, ZKSCAN8, ZNF24, MAP3K1, SNTB2, CRNKL1, FNIP1, ATOSA, ZNF518B, DOCK11, ZBTB33, KDM3B, CTAGE4, RP11-627K11.3, CEP97, ZNF91, ZMYND11, PARP4, PTPRK, LAMTOR5P1, ECPAS, ITCH, VMP1, MARCHF1, ATP2C1
